# ryanodine receptor complex

Organism: Rattus norvegicus
Source: Gene Ontology annotations
Aspect: cellular component
Evidence codes: IEA electronic annotation; ISO sequence orthology; ISS sequence or structural similarity

A voltage-gated calcium-release channel complex of the sarcoplasmic or endoplasmic reticulum. It plays an important role in the excitation-contraction (E-C) coupling of muscle cells. RyR comprises a family of ryanodine receptors, widely expressed throughout the animal kingdom.

Genes annotated directly (3):
- Ryr2 (ryanodine receptor 2): part of, IEA; ISO
- Ryr1 (ryanodine receptor 1): part of, ISS; ISO
- Fkbp1a (FKBP prolyl isomerase 1A): part of, ISS

Identifier: GO:1990425
Parent terms: is a voltage-gated calcium channel complex; is a endoplasmic reticulum protein-containing complex; part of sarcoplasmic reticulum membrane
